Organism: Homo sapiens
Source: Probes & Drugs

Targets (4):
- FFAR1 (free fatty acid receptor 1): biochemical pActivity 5.74
- FFAR4 (free fatty acid receptor 4): biochemical pActivity 7.5; cellular pActivity 7.2
- CYP2C9 (cytochrome P450 family 2 subfamily C member 9): biochemical pActivity 4.42
- CACNA1C (calcium voltage-gated channel subunit alpha1 C): biochemical pActivity 4.82

Compound: PD191994
